Organism: Mus musculus
Source: Alliance of Genome Resources curated wild-type expression
Aspect: anatomical structure

Genes expressed here (4):
- Ar (androgen receptor): (TS25, immunohistochemistry) PMID:11735006
- Cdh1 (cadherin 1): (TS25, immunohistochemistry) PMID:25968320
- Nkx3-1 (NK3 homeobox 1): (TS27, RNA in situ) PMID:10215624; (TS25, RNA in situ) PMID:10215624
- Wnt10b (WNT family member 10B): (TS25, RNA in situ) PMID:21905163

Structure: epithelium of lateral prostate bud
Identifier: EMAPA:36152
Parent terms: part of lateral prostate bud
